regulation of mRNA stability involved in response to oxidative stress
Nakaseomyces glabratus CBS 138, Gene Ontology annotations

A process of regulation of mRNA stability that is involved in a response to oxidative stress.

Identifier: GO:2000815
Parent terms: is a regulation of mRNA stability involved in response to stress; part of response to oxidative stress
Aspect: biological process
Evidence codes: IEA electronic annotation

Genes annotated directly (1):
- CAGL0D04312g: acts upstream of or within, IEA
